Gene list: cellular response to organic cyclic compound (GO:0071407)
Species: Danio rerio
Database: FishEnrichr library GO Biological Process 2018
Set type: genes annotated to a Gene Ontology biological process

Genes (23):
- ahr1a (aryl hydrocarbon receptor 1a)
- ahr2 (aryl hydrocarbon receptor 2)
- cdkn1ba (cyclin dependent kinase inhibitor 1Ba)
- cdkn1bb (cyclin dependent kinase inhibitor 1Bb)
- cftr (CF transmembrane conductance regulator)
- cxcl8a (C-X-C motif chemokine ligand 8a)
- cyp1a (cytochrome P450, family 1, subfamily A)
- cyp2r1 (cytochrome P450 family 2 subfamily R member 1)
- gper1 (G protein-coupled estrogen receptor 1)
- hamp (hepcidin antimicrobial peptide)
- impact (impact RWD domain protein)
- inpp5ka (inositol polyphosphate-5-phosphatase Ka)
- inpp5kb (inositol polyphosphate-5-phosphatase Kb)
- myod1 (myogenic differentiation 1)
- nrip1a (nuclear receptor interacting protein 1a)
- nrip1b (nuclear receptor interacting protein 1b)
- ptgs1 (prostaglandin-endoperoxide synthase 1)
- ptgs2a (prostaglandin-endoperoxide synthase 2a)
- ptgs2b (prostaglandin-endoperoxide synthase 2b)
- tacr1a (tachykinin receptor 1a)
- tacr1b (tachykinin receptor 1b)
- wt1a (WT1 transcription factor a)
- wt1b (WT1 transcription factor b)
